Organism: Mus musculus
Source: Enrichr library MGI Mammalian Phenotype 2017
Set type: genes associated with a phenotype

Genes (44):
- Slc4a8 (solute carrier family 4 (anion exchanger), member 8)
- Avpr2 (arginine vasopressin receptor 2)
- Dmp1 (dentin matrix protein 1)
- Bsnd (barttin CLCNK type accessory beta subunit)
- Arid5b (AT-rich interaction domain 5B)
- Drd5 (dopamine receptor D5)
- Aqp2 (aquaporin 2)
- Cd2ap (CD2-associated protein)
- Gpr68 (G protein-coupled receptor 68)
- Hspa4l (heat shock protein 4 like)
- Pdgfrb (platelet derived growth factor receptor, beta polypeptide)
- Slc12a1 (solute carrier family 12, member 1)
- Mfge8 (milk fat globule EGF and factor V/VIII domain containing)
- Galc (galactosylceramidase)
- Fas (Fas cell surface death receptor)
- Slc4a1 (solute carrier family 4 (anion exchanger), member 1)
- Psap (prosaposin)
- Esr1 (estrogen receptor 1 (alpha))
- Abcc2 (ATP-binding cassette, sub-family C member 2)
- Hpx (hemopexin)
- Lrpap1 (low density lipoprotein receptor-related protein associated protein 1)
- Dtnbp1 (dystrobrevin binding protein 1)
- Aqp7 (aquaporin 7)
- Bloc1s6 (biogenesis of lysosomal organelles complex-1, subunit 6, pallidin)
- Nek8 (NIMA (never in mitosis gene a)-related expressed kinase 8)
- Rrm2b (ribonucleotide reductase M2 B (TP53 inducible))
- Lin7c (lin-7 homolog C, crumbs cell polarity complex component)
- Slc26a6 (solute carrier family 26, member 6)
- Lgmn (legumain)
- Nox4 (NADPH oxidase 4)
- Agtr1a (angiotensin II receptor, type 1a)
- Cyp2c23 (cytochrome P450, family 2, subfamily c, polypeptide 23)
- Lamb2 (laminin, beta 2)
- Zfp950 (zinc finger protein 950)
- Ercc1 (excision repair cross-complementing rodent repair deficiency, complementation group 1)
- Hp (haptoglobin)
- Lgals3 (lectin, galactose binding, soluble 3)
- Bdkrb2 (bradykinin receptor, beta 2)
- Sgpl1 (sphingosine phosphate lyase 1)
- Map3k15 (mitogen-activated protein kinase kinase kinase 15)
- Pex2 (peroxisomal biogenesis factor 2)
- Tfap2b (transcription factor AP-2 beta)
- Stat4 (signal transducer and activator of transcription 4)
- Vps33a (VPS33A CORVET/HOPS core subunit)

Set: MP:0002136 abnormal kidney physiology
